# Protein n-glycosylation (PGASN)

Organism: Drosophila melanogaster
Source: FlyBase metabolic pathways

Golgi n-glycan diversification (PGGOD) (9):
GalT1, FucT6, GlcAT-P, Mgat2, beta4GalNAcTA, SiaT, alpha-Man-IIb, GlcAT-S, FucTA

Dolichol-linked oligosaccharide biosynthesis (PGLLO) (26):
CG9662 CG3792 Alg1 Alg2 CG31460 Ost48 wol Stt3A Alg13 Alg11 Alg10 Stt3B OstDelta Alg14 Ostgamma gny CG33303 CG33774 Alg3 kud Alg9 Alg7 Alg12 CG3149 xit
Dad1

Golgi n-glycan trimming (PGGOT) (4):
alpha-Man-Ia, fdl, alpha-Man-IIa, Mgat1

Endoplasmic reticulum n-glycan trimming (PGERT) (4):
- GCS2beta (Glucosidase 2 beta subunit)
- GCS2alpha (Glucosidase 2 alpha subunit)
- alpha-Man-Ib (alpha-Mannosidase class I b)
- GCS1 (Glucosidase 1)

Identifier: FBgg0002119
Parent terms: subgroup of Glycoconjugate metabolism (GLYCJM)
Child terms with annotated genes: Golgi n-glycan diversification (PGGOD) (9); Dolichol-linked oligosaccharide biosynthesis (PGLLO) (26); Golgi n-glycan trimming (PGGOT) (4); Endoplasmic reticulum n-glycan trimming (PGERT) (4)
